Organism: Mus musculus
Source: Gene Ontology annotations
Aspect: cellular component
Evidence codes: IBA biological aspect of ancestor; IDA direct assay; IEA electronic annotation; ISO sequence orthology; ISS sequence or structural similarity

Genes annotated directly (11):
- Atp5mc1 (ATP synthase membrane subunit c locus 1): part of, ISO; IEA
- Atp5mc2 (ATP synthase membrane subunit c locus 2): part of, ISO; IEA
- Atp5mc3 (ATP synthase membrane subunit c locus 3): part of, ISO; IEA
- Cacna1c: part of, IEA
- Pkd1: part of, ISS; IEA; ISO
- Pkd1l3 (polycystic kidney disease 1 like 3): part of, IDA PMID:16891422
- Pkd2: part of, ISS; IEA; ISO
- Pkd2l1 (polycystic kidney disease 2-like 1): part of, IDA PMID:16891422
- Trpc1: part of, IBA; ISO
- Trpc4: part of, IBA; IEA; ISO
- Trpc5: part of, IBA; IEA; ISO

Genes annotated directly: part of, ISO (9):
- Chrna2 (cholinergic receptor nicotinic alpha 2 subunit)
- Chrna4 (cholinergic receptor, nicotinic, alpha polypeptide 4)
- Chrnb2 (cholinergic receptor nicotinic beta 2 subunit)
- Chrnb4 (cholinergic receptor, nicotinic, beta polypeptide 4)
- Chrna5 (cholinergic receptor, nicotinic, alpha polypeptide 5)
- Chrna7 (cholinergic receptor, nicotinic, alpha polypeptide 7)
- Chrnb3 (cholinergic receptor, nicotinic, beta polypeptide 3)
- Chrna6 (cholinergic receptor, nicotinic, alpha polypeptide 6)
- Chrna3 (cholinergic receptor, nicotinic, alpha polypeptide 3)

Genes annotated directly: part of, IBA (4):
Trpc2, Trpc3, Trpc6, Trpc7

Further genes annotated to more specific terms (206):
Abcb8 Abcc8 Abcc9 Akap6 Akap9 Amigo1 Atg5lrt Atp5f1a Atp5f1b Atp5f1c Atp5f1d Atp5f1e Atp5me Atp5mf Atp5mg Atp5mj Atp5mk Atp5pb Atp5pd Atp5pf Atp5po Cachd1 Cacna1a Cacna1b Cacna1d
Cacna1e Cacna1f Cacna1g Cacna1h Cacna1i Cacna1s Cacna2d1 Cacna2d2 Cacna2d3 Cacna2d4 Cacnb1 Cacnb2 Cacnb3 Cacnb4 Cacng1 Cacng2 Cacng4 Cacng6 Cacng7 Cacng8 Calm1 Calm2 Calm3 Capstert Catsper1
Catsper2 Catsper3 Catsper4 Catsperb Catsperd Catspere1 Catspere2 Catsperg1 Catsperg2 Catsperh Catsperq Catsperz Ccdc51 Cnga1 Cnga2 Cnga3 Cnga4 Cngb1 Cngb3 Cntnap2 Cttn Dlg2 Dlg4 Dpp10 Dpp6
Efcab9 Fkbp1a Fkbp1b Gria4 Grik1 Grik2 Grik3 Grik4 Grik5 Hcn1 Hcn2 Hcn3 Hcn4 Hspa2 Htr3a Htr3b Kcna1 Kcna10 Kcna2 Kcna3 Kcna4 Kcna5 Kcna6 Kcna7 Kcnab1
Kcnab2 Kcnab3 Kcnb1 Kcnb2 Kcnc1 Kcnc2 Kcnc3 Kcnc4 Kcnd1 Kcnd2 Kcnd3 Kcne1 Kcne2 Kcne3 Kcne4 Kcne5 Kcnf1 Kcng1 Kcng2 Kcng3 Kcng4 Kcnh1 Kcnh2 Kcnh5 Kcnip1
Kcnip2 Kcnip3 Kcnip4 Kcnj11 Kcnj2 Kcnj3 Kcnj5 Kcnj6 Kcnj8 Kcnj9 Kcnk1 Kcnk2 Kcnk4 Kcnma1 Kcnmb1 Kcnmb2 Kcnmb3 Kcnmb4 Kcnq1 Kcnq2 Kcnq3 Kcnq4 Kcnq5 Kcns1 Kcns2
Kcns3 Kcnv1 Kcnv2 Lrrc26 Lrrc38 Lrrc52 Lrrc55 Mcu Mcub Micu1 Micu2 Micu3 mt-Atp6 mt-Atp8 Nalcn Nalf1 Pde4b Pde4d Pex5l Pkd1l1 Ptpa Ryr1 Ryr2 Ryr3 Scn10a
Scn11a Scn1a Scn1b Scn2a Scn2b Scn3a Scn3b Scn4a Scn4b Scn5a Scn7a Scn8a Scn9a Scnn1a Scnn1b Scnn1g Sestd1 Slc5a3 Slco6c1 Smdt1 Snap25 Stac3 Stx1a Sumo1 Trdn
Trpm4 Trpv5 Trpv6 Unc79 Unc80 Vamp2

GO term: cation channel complex
An ion channel complex through which cations pass.
Identifier: GO:0034703
Parent terms: is a monoatomic ion channel complex
Child terms with annotated genes: intracellular cyclic nucleotide activated cation channel complex (7); calcium channel complex (70); potassium channel complex (97); sodium channel complex (31); proton-transporting ATP synthase complex (20); serotonin-activated cation-selective channel complex (2)
